microRNA set: CEBPZ
Species: Homo sapiens
Database: miEAA, miRTarBase mature

microRNAs (1):
- hsa-miR-1-3p
